Organism: Gallus gallus
Source: Gene Ontology annotations
Aspect: molecular function
Evidence codes: IEA electronic annotation; ISS sequence or structural similarity

Genes annotated directly (3):
- CHMP3 (charged multivesicular body protein 3): enables, IEA
- OPA1 (OPA1, mitochondrial dynamin like GTPase): enables, IEA; ISS
- CHMP2A (charged multivesicular body protein 2A): enables, IEA

GO term: membrane bending activity
The activity of bending or deforming a membrane. This activity can occur by multiple mechanisms including the insertion amphipathic domains into one or both leaflets.
Identifier: GO:0180020
Parent terms: is a molecular_function
